LINC02318
Homo sapiens, Enrichr library lncHUB lncRNA Co-Expression

Set type: genes whose expression correlates most with the named gene across public RNA-seq samples
Resource: https://amp.pharm.mssm.edu/lnchub/

Genes (100):
ADGRL3 APBA2 APC2 APLNR ATAT1 ATP1B2 BAALC BCAN C1QL1 CADPS CERS1 CLASP2 CLCN6 CNTF CRB1 CRMP1 CRYAB CTNND2 DCLK2 DENND5A DNER DPYSL2 DRD3 EPHB1 FAM168A
FAM181B FEZ1 FMN2 FREM3 FRMD5 FRMPD3 FXYD6 FYN GALNT15 GAP43 GDF1 GFAP GPM6A GPM6B GPR158 GRIA1 GRIA3 GRIK2 GRIK4 HAP1 JAM2 LRIG1 LRRC4C MAP1B MAPK8IP1
MAPT METRN MTSS2 NCAM1 NIM1K NLGN2 NOVA1 NRCAM PCDHGA1 PCDHGA10 PCDHGA11 PCDHGA12 PCDHGA2 PCDHGA3 PCDHGA4 PCDHGA5 PCDHGA6 PCDHGA7 PCDHGA8 PCDHGA9 PCDHGB1 PCDHGB2 PCDHGB3 PCDHGB4 PCDHGB5
PCDHGB6 PCDHGB7 PCDHGC3 PCDHGC4 PCDHGC5 PDE4B PMP2 POU3F2 PXYLP1 QKI RFX4 RND2 SCD5 SCRG1 SH3GL2 SLITRK2 SPARCL1 SYT11 TIMP4 TMEM132E TRIM9 TTYH2 TUBB2B VXN WLS
